Organism: Homo sapiens
Source: miEAA, GO Annotations indirect mature

microRNAs (286):
hsa-miR-3926, hsa-miR-6738-5p, hsa-miR-6787-5p, hsa-miR-6733-3p, hsa-miR-548aq-3p, hsa-miR-1323, hsa-miR-6745, hsa-miR-192-5p, hsa-miR-363-5p, hsa-miR-8485, hsa-miR-4753-3p, hsa-miR-6749-3p, hsa-miR-548o-3p, hsa-miR-8089, hsa-miR-3928-5p, hsa-miR-208a-5p, hsa-miR-98-5p, hsa-miR-8068, hsa-miR-5581-5p, hsa-miR-1321, hsa-miR-342-5p, hsa-miR-4653-5p, hsa-miR-411-5p, hsa-miR-26b-5p, hsa-miR-515-5p,
hsa-miR-6806-3p, hsa-miR-3921, hsa-miR-4275, hsa-miR-30c-5p, hsa-miR-4427, hsa-miR-6778-5p, hsa-miR-144-5p, hsa-miR-25-5p, hsa-miR-4672, hsa-miR-124-3p, hsa-miR-432-5p, hsa-miR-548v, hsa-miR-4651, hsa-miR-24-2-5p, hsa-miR-4756-5p, hsa-miR-6085, hsa-miR-6796-3p, hsa-miR-4685-3p, hsa-miR-519e-5p, hsa-miR-3191-3p, hsa-miR-4716-3p, hsa-miR-1908-5p, hsa-miR-625-5p, hsa-miR-149-3p, hsa-miR-654-5p,
hsa-miR-4697-3p, hsa-miR-6756-5p, hsa-miR-181a-5p, hsa-miR-223-5p, hsa-miR-1914-3p, hsa-miR-6750-5p, hsa-miR-7849-3p, hsa-miR-5586-3p, hsa-miR-8081, hsa-miR-130b-5p, hsa-miR-6127, hsa-miR-891b, hsa-miR-5582-3p, hsa-miR-4302, hsa-miR-4733-5p, hsa-miR-129-5p, hsa-miR-4510, hsa-miR-218-2-3p, hsa-miR-185-3p, hsa-miR-487b-3p, hsa-miR-6867-5p, hsa-miR-4457, hsa-miR-664b-5p, hsa-miR-6770-5p, hsa-miR-4516,
hsa-miR-4780, hsa-miR-5093, hsa-miR-186-5p, hsa-miR-196a-3p, hsa-miR-6760-5p, hsa-miR-658, hsa-miR-627-3p, hsa-miR-5703, hsa-miR-5089-5p, hsa-miR-491-5p, hsa-miR-4259, hsa-miR-30e-5p, hsa-miR-3615, hsa-miR-6813-5p, hsa-miR-599, hsa-miR-6769a-5p, hsa-miR-302f, hsa-miR-6769b-5p, hsa-miR-6819-5p, hsa-miR-6891-5p, hsa-miR-2861, hsa-miR-6512-5p, hsa-miR-4477b, hsa-miR-590-3p, hsa-miR-4739,
hsa-miR-6812-5p, hsa-miR-301a-5p, hsa-miR-6797-5p, hsa-miR-3123, hsa-miR-548az-3p, hsa-miR-301b-5p, hsa-miR-92a-2-5p, hsa-miR-5187-5p, hsa-miR-4775, hsa-miR-3646, hsa-miR-500a-3p, hsa-miR-3162-3p, hsa-miR-7848-3p, hsa-miR-4728-5p, hsa-miR-377-3p, hsa-miR-6823-3p, hsa-miR-4428, hsa-let-7f-5p, hsa-miR-548aj-3p, hsa-miR-3151-5p, hsa-miR-541-3p, hsa-miR-4524b-3p, hsa-miR-4667-5p, hsa-miR-6728-5p, hsa-miR-1233-5p,
hsa-miR-7851-3p, hsa-miR-3173-3p, hsa-miR-4652-3p, hsa-miR-30b-5p, hsa-miR-4268, hsa-miR-4700-5p, hsa-miR-4426, hsa-miR-125b-2-3p, hsa-miR-4652-5p, hsa-miR-767-5p, hsa-miR-548f-3p, hsa-miR-6814-5p, hsa-miR-4768-5p, hsa-miR-4744, hsa-miR-122-5p, hsa-miR-3680-3p, hsa-miR-6794-5p, hsa-miR-324-5p, hsa-miR-3619-3p, hsa-miR-6715b-3p, hsa-miR-769-3p, hsa-miR-6779-5p, hsa-miR-6734-5p, hsa-miR-4799-5p, hsa-miR-2355-5p,
hsa-miR-208b-5p, hsa-miR-2114-3p, hsa-let-7e-5p, hsa-miR-4480, hsa-miR-6810-5p, hsa-miR-320a-3p, hsa-miR-125a-3p, hsa-miR-4714-3p, hsa-miR-379-5p, hsa-miR-1-3p, hsa-miR-6833-3p, hsa-miR-6827-5p, hsa-miR-2052, hsa-miR-4664-5p, hsa-miR-6766-5p, hsa-miR-6785-5p, hsa-miR-6726-5p, hsa-miR-6742-5p, hsa-miR-4424, hsa-miR-27a-3p, hsa-miR-513b-5p, hsa-miR-186-3p, hsa-miR-3144-5p, hsa-miR-423-5p, hsa-miR-15b-3p,
hsa-miR-6816-3p, hsa-miR-4776-3p, hsa-miR-6129, hsa-miR-6844, hsa-miR-6516-3p, hsa-miR-920, hsa-miR-4699-5p, hsa-miR-4680-3p, hsa-miR-507, hsa-miR-16-5p, hsa-miR-194-5p, hsa-miR-6881-5p, hsa-miR-4779, hsa-miR-4647, hsa-miR-6130, hsa-miR-139-5p, hsa-miR-4287, hsa-miR-5003-3p, hsa-miR-146a-3p, hsa-miR-5001-3p, hsa-miR-6757-3p, hsa-miR-335-5p, hsa-miR-584-5p, hsa-miR-4455, hsa-miR-1915-5p,
hsa-miR-6822-5p, hsa-miR-576-5p, hsa-miR-340-5p, hsa-miR-6858-5p, hsa-miR-660-3p, hsa-miR-4300, hsa-miR-4670-3p, hsa-miR-30d-5p, hsa-miR-7110-3p, hsa-miR-3650, hsa-miR-338-5p, hsa-miR-148a-3p, hsa-miR-6513-5p, hsa-miR-3191-5p, hsa-miR-31-5p, hsa-miR-548s, hsa-miR-6809-3p, hsa-miR-590-5p, hsa-miR-4662b, hsa-miR-23a-3p, hsa-miR-6768-5p, hsa-miR-623, hsa-miR-5194, hsa-miR-3133, hsa-miR-4263,
hsa-miR-3184-5p, hsa-miR-6737-5p, hsa-miR-3529-5p, hsa-miR-758-5p, hsa-miR-6090, hsa-miR-548ar-3p, hsa-miR-6796-5p, hsa-miR-215-5p, hsa-miR-548x-3p, hsa-miR-939-3p, hsa-miR-192-3p, hsa-miR-6780b-3p, hsa-miR-4447, hsa-miR-1249-5p, hsa-miR-4764-5p, hsa-miR-4665-3p, hsa-miR-6715a-3p, hsa-miR-8076, hsa-miR-548e-3p, hsa-miR-548a-3p, hsa-miR-5187-3p, hsa-miR-548ae-3p, hsa-miR-1180-5p, hsa-miR-6892-3p, hsa-miR-4297,
hsa-miR-6746-5p, hsa-miR-6873-3p, hsa-miR-944, hsa-miR-6747-5p, hsa-miR-4509, hsa-miR-7114-3p, hsa-miR-4724-5p, hsa-miR-4472, hsa-miR-548av-3p, hsa-miR-30a-5p, hsa-miR-6883-5p, hsa-miR-4434, hsa-miR-557, hsa-miR-132-3p, hsa-miR-4789-5p, hsa-miR-6782-5p, hsa-miR-450b-3p, hsa-miR-96-3p, hsa-miR-4654, hsa-miR-663a, hsa-miR-4777-3p, hsa-miR-6133, hsa-miR-21-5p, hsa-miR-324-3p, hsa-miR-450b-5p,
hsa-miR-136-5p, hsa-miR-4425, hsa-miR-574-5p, hsa-miR-1236-3p, hsa-miR-5591-5p, hsa-miR-4743-3p, hsa-miR-5193, hsa-miR-4267, hsa-miR-505-5p, hsa-miR-4769-5p, hsa-miR-608

microRNA set: animal organ development (GO:0048513)
